Organism: Homo sapiens
Source: miEAA, miRPathDB GO Biological process mature

microRNAs (7):
- hsa-miR-138-5p
- hsa-miR-185-5p
- hsa-miR-200a-3p
- hsa-miR-27a-3p
- hsa-miR-27b-3p
- hsa-miR-451a
- hsa-miR-9-5p

microRNA set: response to retinoic acid
